# Manouvrier syndrome

Organism: Homo sapiens
Source: Enrichr library Rare Diseases AutoRIF ARCHS4 Predictions
Set type: genes associated with a disease
Resource: https://amp.pharm.mssm.edu/geneshot/

Genes (200):
NASP, SEPHS1, PPRC1, RANBP2, CTNNA1, KDM1A, MYO1B, PDIA4, FUBP3, SLC39A14, LMNB1, SF3B3, PTK7, LARP1, YAP1, LAMC1, SHROOM3, SPAG5, SFPQ, GPR107, FBXL19, OSBP, KIRREL1, SLC7A1, CBX2,
TOMM20, FAM168B, G3BP1, RYK, EIF3B, AFDN, XRCC5, TICRR, KIF4A, UBFD1, DIDO1, PHF13, DHX9, TEAD1, AHCY, CKAP5, CHAF1A, XPO1, HNRNPA1, RCC2, IPO5, HSPD1, ALDH18A1, CANX, PLCB3,
RAI14, ZNF664, LMNB2, PARP1, BUB1B, LRPPRC, CDC25A, ANKRD52, FKBP10, HNRNPL, PCNA, NACC1, NOP9, FOXM1, TRIM71, CSE1L, AP3D1, IARS2, EIF3A, RAD23B, PDIA6, FRAS1, CDC6, SMPD4, ACIN1,
CTNNB1, INCENP, ARHGAP35, ZCCHC14, JPT2, KHSRP, TEAD2, LRP6, TJP1, EIF4G1, KIFC1, HUWE1, GANAB, WDR5, PRRC2B, DDB1, MCM4, PTBP1, EPB41L2, TAF15, ICMT, PRKDC, DOCK1, CCAR2, EEF2,
NCAPD2, CDC42BPB, NCKAP1, RBM12, CAD, MYBBP1A, PRPF8, CTNND1, CYFIP1, ADGRL2, SUPT16H, YES1, NCAPG2, U2AF2, NONO, MDC1, SPINDOC, ABL1, WWC2, COL4A5, IPO7, MCM3, SSRP1, UBR4, LRRC59,
ZC3H7B, CHD4, SH3PXD2B, HNRNPA2B1, ILF3, DDX42, TRIM28, HNRNPA3, PAICS, FANCI, SERBP1, NSD1, CNOT12, IGF2BP1, ATRN, TM9SF3, NSD2, SMARCD1, HMGA2, SLC16A1, NEO1, SMC4, NUP205, ICE1, NUP153,
PRKCI, HCFC1, NAA50, PANK3, HYOU1, HDGF, EPHB4, SLC39A7, KPNB1, SYNCRIP, ACACA, GTF3C1, MYH10, ETF1, CLTC, KDM5C, HEATR1, UBA2, LAMB1, HNRNPU, SMARCC1, EIF3C, HSPA9, KDM3B, SREBF2,
NOMO1, SEPTIN10, TCF20, MLEC, FZD7, RRBP1, FUS, NDST1, PRRC2A, SERPINH1, TRRAP, MTOR, DAG1, CHERP, GCN1, SNX33, GTF2I, PTPRK, DSG2, NT5DC2, SNRNP200, CAPRIN1, CNOT1, HDLBP, SUPT6H
